steroid dehydrogenase activity (GO:0016229)
Homo sapiens, miEAA, GO Annotations indirect mature

microRNAs (49):
- hsa-miR-940
- hsa-miR-6500-5p
- hsa-miR-4268
- hsa-miR-455-3p
- hsa-miR-6799-5p
- hsa-miR-4722-5p
- hsa-miR-1298-5p
- hsa-miR-1-3p
- hsa-miR-6804-5p
- hsa-miR-1247-3p
- hsa-miR-3689d
- hsa-miR-6741-3p
- hsa-miR-3121-3p
- hsa-miR-5087
- hsa-miR-1304-3p
- hsa-miR-6880-5p
- hsa-miR-3658
- hsa-miR-670-3p
- hsa-miR-328-3p
- hsa-miR-4316
- hsa-miR-4633-3p
- hsa-miR-155-5p
- hsa-miR-6890-3p
- hsa-miR-660-3p
- hsa-miR-577
- hsa-miR-6874-5p
- hsa-miR-2113
- hsa-miR-16-5p
- hsa-miR-6893-5p
- hsa-miR-4327
- hsa-miR-4284
- hsa-miR-1277-5p
- hsa-miR-340-5p
- hsa-miR-2276-3p
- hsa-miR-4768-3p
- hsa-miR-6808-5p
- hsa-miR-4649-3p
- hsa-miR-1294
- hsa-miR-15a-5p
- hsa-miR-5193
- hsa-miR-523-3p
- hsa-miR-26b-5p
- hsa-miR-1827
- hsa-miR-6851-5p
- hsa-miR-6749-3p
- hsa-miR-335-3p
- hsa-miR-1307-3p
- hsa-miR-4638-5p
- hsa-miR-6134
